Transcription factor: ZNF383 (zinc finger protein 383)
Species: Homo sapiens
Database: ChEA3 tissue library, urinary
Content: genes co-expressed with the factor in samples of this tissue

Co-expressed genes (300):
ZNF382, CHST12, ZNF891, RP11-286N22.8, EFCAB11, ZBTB25, ZNF713, ZBTB8A, TSPAN10, ZNF829, ZNF766, CA5A, GABPB2, AC105339.1, FCAR, YIPF4, GFI1B, SCAND2P, BCAS4, LRIG2, SLC35E3, MORN3, TLCD2, PMCHL1, AP006285.1,
AP006285.2, FRRS1L, RPS6P20, SPRYD4, ZNF70, RP11-229P13.2, AGO3, ADGRD2, DZANK1, AMD1P4, AL360294.1, PRR27, LRRD1, TSLIG3C, IDO2, ZNF557, IZUMO2, ZNF674, METTL2B, HAMP, DAPK2, AP1M1, SIGLEC10, DNAL1, RSPH10B2,
SPATA31C1, ZBTB8B, FBXL20, YWHAQP5, MTO1, ZNF445, RAD51D, RP11-52B19.10, DFFB, IL40, TRIM73, AC111200.2, MTND2P12, EIF3EP2, AACS, TYW5, RPP14, PSPN, ABCB9, PLA2G2C, CYB561A3, SLC36A3, ST3GAL2, GPN2, TRAPPC2,
C5AR2, RP11-77H9.1, SLC25A16, STKLD1, P2RX5-TAX1BP3, AC156455.2, TAF8, MPV17L, TRIM72, ZNF431, DNAJC5B, GTF2IP11, BEND2, CRX, IZUMO1, DUSP28, ISLR2, STMND1, RP5-859M6.1, PIGL, TCEANC, RP11-333E13.4, PDILT, CA6, ZDHHC24,
RP11-1016B18.1, ARHGAP42P5, SSTR2, ZNF793, AC005176.2, OPA3, TRPC5, HEMK1, AC010287.1, KLHL33, C15orf40, AC009967.3, ORAI2, PRAM1, DAND5, FAM227A, FAM221A, DNAAF1, GATD1, DRC8, GMEB1, IRGQ, GPR12, LAT2, FUT2BP,
SPN, LRRC36, OPRD1, ZNF765, PCBD2, WDR31, C9orf85, ASB18, MTND1P10, NOL9, MDM4, MTPAP, A1BG, NKAP, PAAF1, ZNF7, TNFRSF9, CTD-2026D20.3, DNAAF6, NPAP1P3, HINFP, CASP16P, SLC19A4P, AC110926.4, SMG1P7,
ANKLE2, RP11-266I3.1, CSF2RA, UBE2Q2P2, COX6B2, ATP6V0A2, TBXA2R, FAM153CP, LINC02210, ING5, RP11-226E21.4, MAPKAPK5, MRLN, CCDC38, RP11-820K3.3, C17orf75, SAR1B, AC016712.1, RP11-444E17.6, VENTXP4, RP11-586D19.1, RP5-961K14.2, HMGB1P8, FLJ42102, FAM177A1,
AP5S1, IL12RB1, BRDT, CTD-2245F17.3, PSMD9, CTRC, ARHGAP42P4, FCRL2, NLRP12, TBC1D27P, ZNF483, CABP4, TMEM192, ZNF599, SPATA21, RASGRP3, PRXL2C, TMEM239, CLVS1, AC025335.1, MTND4P30, SLC60A2, RPS6KA5, MDS2, TSLIG1,
TMEM68, PEX26, NANOG, FBXO27, WDR73, RP11-44F14.1, PNLIPP1, EXOSC6, RP11-270M14.1, C1orf167, PCSK7, ZNF556, RILPL1, FAM131A, KCNK6, SH2D3A, UBE2L5, APOBEC3A, HEATR9, GATAD1, ZNF789, SBF2, NCBP3, GEMIN6, AKR1D1,
PANO1, VTI1A, COX18, HOATZ, RP11-648O15.1, ART3, BTBD18, EPB41L4A, PTGES3L, DRAXIN, RP11-1348G14.1, NRDE2, NBR2, GCNA, COG8, PBOV1, MPIG6B, FBXO48, RP11-483G21.3, RSPH10B, VENTX, SPP2, FER1L5, TMEM67, LY6G5C,
NT5DC3, HIF1AN, USHBP1, ETF1P2, ESCO1, P2RX7, RP11-34P1.1, PLCXD1, HMGB1P39, SCIMP, AC092933.4, RP11-570L14.1, CCL16, NICN1, ZNF716, ZNF90P3, CTD-2521M24.4, TRUB2, MYL10, AL354828.1, AC074019.2, XXBAC-BCX105G6.12, PADI4, SETDB2, CFAP97D1,
TERB2, SVOP, TMEM266, CTD-3006G17.2, RP11-347J14.4, HSCB, METTL6, RSPH3, ARL5C, TERB1, TOR1AIP2, EXD1, SLC5A5, ARPIN, FBXO43, RP13-130D24.1, IARS2P1, FANCD2OS, RPL7AP65, PRR23C, MED28, CIROZ, THAP6, LRRC74BNL, AC068044.1
